CGE_291, allen brain
Homo sapiens, Human Reference Atlas ASCT+B tables

Located in: gray matter of forebrain
Organ: allen brain
References: Siletti, Kimberly et al. 2022. "Transcriptomic diversity of cell types across the adult human brain." bioRxiv. https://doi.org/10.1101/2022.10.12.511898; https://doi.org/10.1101/2022.10.12.511898

Gene markers (3):
NPR3 EDNRA RP1-35C21.2
